GO term: retinoid binding
Species: Bos taurus
Database: Gene Ontology annotations
Description: Binding to a retinoid, a class of isoprenoids that contain or are derived from four prenyl groups linked head-to-tail. Retinoids include retinol and retinal and structurally similar natural derivatives or synthetic compounds, but need not have vitamin A activity.
Identifier: GO:0005501
Parent terms: is a isoprenoid binding
Child terms with annotated genes: retinoic acid binding (11); retinal binding (6); retinol binding (6)
Aspect: molecular function
Evidence codes: IDA direct assay; IEA electronic annotation; ISS sequence or structural similarity

Genes annotated directly (3):
- ABCA4 (ATP binding cassette subfamily A member 4): enables, IDA PMID:15471866
- PTGDS (prostaglandin D2 synthase): enables, ISS
- RBP4 (retinol binding protein 4): enables, IEA

Further genes annotated to more specific terms (18):
- CRABP1 (cellular retinoic acid binding protein 1)
- CRABP2 (cellular retinoic acid binding protein 2)
- CYP26A1 (cytochrome P450 family 26 subfamily A member 1)
- CYP26B1 (cytochrome P450 family 26 subfamily B member 1)
- CYP26C1 (cytochrome P450 family 26 subfamily C member 1)
- CYP27C1 (cytochrome P450 family 27 subfamily C member 1)
- CYP2W1 (cytochrome P450 family 2 subfamily W member 1)
- FABP5 (fatty acid binding protein 5)
- LOC101906939 (retinol-binding protein 1)
- NR2F2 (nuclear receptor subfamily 2 group F member 2)
- OPN5 (opsin 5)
- RBP1 (retinol binding protein 1)
- RBP3 (retinol binding protein 3)
- RGR (retinal G protein coupled receptor)
- RHO (rhodopsin)
- RLBP1 (retinaldehyde binding protein 1)
- RXRA (retinoid X receptor alpha)
- SERPINA5 (serpin family A member 5)
